phagophore assembly site membrane
Sus scrofa, Gene Ontology annotations

A cellular membrane associated with the phagophore assembly site.

Identifier: GO:0034045
Synonyms: PAS membrane
Parent terms: is a membrane; part of phagophore assembly site
Child terms with annotated genes: extrinsic component of phagophore assembly site membrane (1)
Aspect: cellular component
Evidence codes: IBA biological aspect of ancestor; IEA electronic annotation; ISS sequence or structural similarity

Genes annotated directly (5):
- RAB1B (RAB1B, member RAS oncogene family): located in, ISS; IEA
- ATG5 (autophagy related 5): is active in, IBA | located in, IEA; ISS
- WIPI1 (WD repeat domain, phosphoinositide interacting 1): is active in, IBA | located in, IEA
- ULK1 (unc-51 like autophagy activating kinase 1): is active in, IBA | located in, IEA
- ULK2 (unc-51 like autophagy activating kinase 2): is active in, IBA | located in, IEA

Genes annotated directly: is active in, IBA (4):
- ATG16L1 (autophagy related 16 like 1)
- RB1CC1 (RB1 inducible coiled-coil 1)
- ULK3 (unc-51 like kinase 3)
- WDR45 (WD repeat domain 45)

Genes annotated directly: located in, IEA (8):
- ATG2A (autophagy related 2A)
- WIPI2 (WD repeat domain, phosphoinositide interacting 2)
- RAB33B (RAB33B, member RAS oncogene family)
- ATG14 (autophagy related 14)
- ATG9A (autophagy related 9A)
- STBD1 (starch binding domain 1)
- ATG9B (autophagy related 9B)
- ATG2B (autophagy related 2B)
